# Bacteremia

Organism: Mus musculus
Source: Rat Genome Database disease ontology annotations
Evidence codes: IDA direct assay; IEP expression pattern; ISO sequence orthology

The presence of viable bacteria circulating in the blood. Fever, chills, tachycardia, and tachypnea are common acute manifestations of bacteremia. The majority of cases are seen in already hospitalized patients, most of whom have underlying diseases or procedures which render their bloodstreams susceptible to invasion.

Genes annotated directly (22):
- C3 (complement component 3): ISO PMID:11349015
- Ccl2 (C-C motif chemokine ligand 2): ISO PMID:22584776
- Cebpb (CCAAT/enhancer binding protein beta): IEP PMID:28784931
- Cfh (complement component factor h): ISO PMID:22104107
- Cish (cytokine inducible SH2-containing protein): ISO from CTD | susceptibility, ISO from OMIM
- Cpb2 (carboxypeptidase B2): ISO PMID:17911187
- Crp (C-reactive protein, pentraxin-related): ISO PMID:18443549
- Csf2 (colony stimulating factor 2 (granulocyte-macrophage)): treatment, IDA PMID:2192004
- Fcgr3 (Fc receptor, IgG, low affinity III): ISO PMID:21317643
- Hmgcr (3-hydroxy-3-methylglutaryl-Coenzyme A reductase): severity, ISO PMID:11565076
- Icam1 (intercellular adhesion molecule 1): IEP PMID:24891762
- Il17a (interleukin 17A): ISO PMID:21062445
- Il27 (interleukin 27): ISO PMID:26514771
- Itih4 (inter alpha-trypsin inhibitor, heavy chain 4): IEP PMID:33348064
- Mbl2 (mannose-binding lectin (protein C) 2): treatment, ISO PMID:16953214
- Nod2 (nucleotide-binding oligomerization domain containing 2): severity, ISO PMID:24086711
- Plat (plasminogen activator, tissue): ISO from CTD PMID:1430592
- Plaur (plasminogen activator, urokinase receptor): severity, ISO PMID:21332843
- Serpinc1 (serine (or cysteine) peptidase inhibitor, clade C (antithrombin), member 1): treatment, ISO PMID:2679067
- Sod2 (superoxide dismutase 2, mitochondrial): IEP PMID:24253037
- Tirap (toll-interleukin 1 receptor (TIR) domain-containing adaptor protein): ISO from OMIM; ISO from CTD PMID:17322885; ISO from ClinVar PMID:25741868
- Tlr4 (toll-like receptor 4): susceptibility, ISO PMID:18180796

Further genes annotated to more specific terms (159):
Abcb11 Abcb1a Abcb1b Abcc2 Abcc8 Ace Ache Actc1 Adamts1 Adipoq Adipor2 Adra2a Agtr1a Agtr2 Ahr Akp3 Akt1 Aldoa Alox5 Apoa1 Apob Apoe Asl Ass1 Atf2
Atp5f1a Bax Bche Bcl2 C5ar1 Casp1 Casp3 Casp7 Casp9 Cbs Ccl5 Ccr1 Cd14 Cd40 Cps1 Cs Csf3 Cx3cl1 Cxcl1 Cxcl2 Cxcl5 Edn1 Ep300 Ephx2 Epo
F12 F2 F3 F5 F7 F8 Fas Fga Foxp3 Gch1 Gfer Ghr Gpt Gsr Hmgb1 Hmox1 Hsf1 Hspa9 Hspd1 Htr2a Ido1 Ido2 Ifng Igf1 Igfals
Igfbp1 Igfbp3 Igfbp5 Il10 Il13 Il1a Il1b Il1rn Il6 Irak3 Irs1 Itga2b Itgb3 Keap1 Lbp Lcn2 Lpcat1 Ltc4s Map2 Mapk14 Mapk8 Mc4r Mif Mir146 Mir155
Mme Mmp3 Mt2 Mt3 Muc2 Myh6 Myh7 Nfe2l2 Nfkbia Nos2 Nos3 Npy Nr3c1 Otc Pck1 Pck2 Pcsk1 Pcsk2 Pecam1 Pf4 Pgf Pla2g7 Pparg Prkaa1 Prkn
Proc Ptafr Ptger1 Ptger2 Ptger3 Ptger4 Ptgis Ptgs2 Ren1 Serpine1 Serpinf1 Serping1 Slc18a3 Slc22a1 Slc22a2 Slc38a3 Slc38a5 Slc7a5 Slpi Socs1 Socs3 Sparc Stat5b Tbxa2r Tbxas1
Tdo2 Tfpi Thbd Timp3 Tlr2 Tnf Trem1 Vcam1 Vwf

Identifier: DOID:9005036
Synonyms: Bacteremias; bacteriemia; BACTS1; BACTS2
Parent terms: is a bacterial infectious disease; part of bacterial sepsis
Child terms with annotated genes: Endotoxemia (166)
